Set: PMC6857727-Table 5.xlsx-EC Shared UP-Upregulated Genes Shared By EC At Both 6 And 24H
Species: Homo sapiens
Database: Enrichr library Rummagene signatures
Study: PMC6857727
Set type: gene sets mined from supplementary tables of open-access papers
Resource: https://rummagene.com/

Labelled up (178):
ACKR2 ADAMTS9 ADM AMPD3 AQP9 ARAP1 ARHGEF10L ARRDC3 BAALC BATF2 BATF3 BCL2A1 BIRC3 C2CD4A C2CD4B CA8 CCL18 CCL2 CCL20 CCL22 CCL3 CCL3L1 CCL3L3 CCL4 CCL4L1
CCL4L2 CD274 CD48 CD83 CEBPD CLEC4E CNTNAP1 CPXM1 CSF1 CSF2 CSF3 CXCL1 CXCL2 CXCL3 CXCL5 CXCL6 CYP1A1 CYP1B1 CYP2C18 CYP2C19 CYP2C9 DDIT4 DENND2B EBI3 EPS8L3
FEZ1 FFAR2 FGA FGB FRK G0S2 GBP1 GBP2 GBP3 GCNT3 GRAP2 HILPDA HPX HS3ST1 HSD11B1 ICAM1 ICAM4 IDO1 IER3 IER5 IL17C IL17RB IL18R1 IL1A IL1B
IL1RN IL23A IL24 IL33 IL6 IL7 IL7R INHBA IRAK2 JUNB KCNA2 KCNN2 KRT6A KRT6B KRT6C KYNU LAMB3 LAMP3 LBP LIF LYN MAFF MAP3K8 MAPK4 MEDAG
MFSD2A MMP1 MMP10 MMP12 MMP9 NAMPT NCCRP1 NCOA7 NEDD4 NEURL3 NFKB2 NFKBIA NFKBIZ NNMT OXTR PAPPA PI15 PIM2 PLA2G4C PLAU PTAFR PTGES PTGS2 RELB RHBDF2
RHCG RND1 RNF144B S100A9 SAA1 SAA2 SERPINB3 SERPINB4 SERPINB7 SFR1 SLAMF7 SLC19A3 SLC26A4 SLC30A2 SLC39A14 SLC5A5 SLC6A14 SLC7A11 SLC7A5 SLCO4A1 SNCAIP SNPH SOCS1 SOCS3 SOD2
SPRR2A SPRR2B SPRR2D SPRR2E SPRR2F SPRR2G SQSTM1 STEAP1 STEAP1B STEAP4 STX11 TAMALIN TAT TGM2 TIFA TMEM154 TMEM163 TNC TNFAIP2 TNFAIP3 TNFRSF11B TNFRSF18 TNFSF15 TREM1 TSLP
VNN1 WARS1 ZC3H12A
